GO Biological Process 2018
Organism: Saccharomyces cerevisiae
Source: YeastEnrichr
Each entry lists genes annotated to a Gene Ontology biological process.

mRNA 5'-splice site recognition (GO:0000395): YHC1, PRP42, PRP28, PRP39, PRP9
phospholipid dephosphorylation (GO:0046839): INP54, INP53, YSR3, YMR1, SAC1, INP52, FIG4, INP51
osmosensory signaling pathway via Sho1 osmosensor (GO:0007232): HKR1, MSB2, AHK1, STE50, STE20, STE11
meiotic sister chromatid cohesion (GO:0051177): MAD3, REC8, SPO13, MAM1, RTS1, BUB1, SMC3
protein import into peroxisome matrix, receptor recycling (GO:0016562): PEX4, PEX6, PEX1, PEX22, PEX15
snoRNA metabolic process (GO:0016074): BCD1, DBR1, NOP1, XRN1, SSU72, HAS1, GAR1, RAT1
cellular response to methylmercury (GO:0071406): BOP3, UFO1, GRR1, HRT3, UCC1, FKH1, MSN2
negative regulation of protein dephosphorylation (GO:0035308): IGO2, YPI1, CLB2, IGO1, ESP1
positive regulation of cyclin-dependent protein serine/threonine kinase activity (GO:0045737): CLB2, CTK2, CKS1, CCL1, LAM1, BUR2, SIP3, SSN8
transcriptional open complex formation at RNA polymerase II promoter (GO:0001113): SUA7, ROX3, SSL2, TFA1, SRB5
protein lipoylation (GO:0009249): AIM22, LIP5, POP5, GCV3, SAT4, LIP2
replication fork arrest (GO:0043111): TOF1, MSH3, FOB1, MSH6, CSM3, MSH2
nucleoside triphosphate metabolic process (GO:0009141): SRL4, YNK1, NPP1, NPP2, LSC1, HAM1
fatty acid elongation (GO:0030497): PHS1, ELO1, ELO2, ELO3, IFA38
very long-chain fatty acid biosynthetic process (GO:0042761): TSC13, ELO1, ELO2, ELO3, IFA38, ACB1
tRNA thio-modification (GO:0034227): NFS1, NCS6, TUM1, NCS2, URM1, SLM3, UBA4
negative regulation of protein kinase activity (GO:0006469): LRE1, LSP1, PTC1, PIL1, SLN1, TOR1, GCN2
lipid particle organization (GO:0034389): LDB16, UBX2, LOA1, YFT2, SCS3, PAH1, SEI1, UME6
regulation of nuclear cell cycle DNA replication (GO:0033262): HOG1, RSC3, MRC1, CDC28, SFH1
replication fork protection (GO:0048478): TOF1, DUN1, CHK1, MRC1, CSM3, CCR4
DNA double-strand break processing (GO:0000729): EXO1, SGS1, RIF1, CDC28, FUN30, DNA2, MRE11, SAE2
cellular response to ethanol (GO:0071361): ZNF1, ATH1, FLO1, UFD2, HSP30, MSN2, ADR1, MSN4
protein maturation by iron-sulfur cluster transfer (GO:0097428): NFU1, ISA2, IBA57, ISA1, BOL3, BOL1, MET18
vacuolar protein processing (GO:0006624): ATG18, VPS41, ENV7, ENV9, ATG15, ENV11, PEP4
cytoplasmic mRNA processing body assembly (GO:0033962): SCD6, PAT1, DHH1, LSM4, EDC3, LSM3
retrograde protein transport, ER to cytosol (GO:0030970): DER1, YOS9, CDC48, HRD1, HRD3, SEC61, UFD1, NPL4
ribophagy (GO:0034517): BRE5, RSP5, CDC48, PRO1, UBP3, DOA1
negative regulation of telomerase activity (GO:0051974): CDC13, CDC48, UFD4, UFD1, NPL4
ER-associated misfolded protein catabolic process (GO:0071712): KRE5, CDC48, UFD1, PMT6, PMT1, NPL4, PMT3, PMT2
mitochondria-associated ubiquitin-dependent protein catabolic process (GO:0072671): RSP5, UBP6, CDC48, DOA1, VMS1, NPL4, BRO1
protein localization to vacuolar membrane (GO:1903778): MON1, VAC7, CCZ1, GTR1, GTR2
positive regulation of protein catabolic process (GO:0045732): MAC1, RSP5, AMA1, CDH1, RPT1, RPT2, CDC20
positive regulation of mitotic metaphase/anaphase transition (GO:0045842): APC4, FIN1, CDH1, APC11, APC5, CDC20
regulation of TOR signaling (GO:0032006): HSF1, NPR2, NPR3, IML1, GTR1, CDC60, GTR2
negative regulation of actin filament polymerization (GO:0030837): AIM21, TDA2, PFY1, TWF1, BUD14
regulation of transcription-coupled nucleotide-excision repair (GO:0090262): CTR9, LEO1, SPT4, RTF1, SPT5, CDC73, PAF1
snRNA pseudouridine synthesis (GO:0031120): CBF5, PUS1, GAR1, PUS7, NOP10, NHP2
ceramide biosynthetic process (GO:0046513): YDC1, LAC1, ISC1, LAG1, YPC1, LIP1
regulation of telomerase activity (GO:0051972): CDC13, RIX7, CDC48, UFD4, SBA1, UFD1, NPL4
DNA-templated transcriptional open complex formation (GO:0001112): SUA7, ROX3, SSL2, BRF1, TFA1, SRB5, BDP1
